voltage-gated monoatomic ion channel activity
Homo sapiens, Gene Ontology annotations

Enables the transmembrane transfer of an ion by a voltage-gated channel. An ion is an atom or group of atoms carrying an electric charge by virtue of having gained or lost one or more electrons. A voltage-gated channel is a channel whose open state is dependent on the voltage across the membrane in which it is embedded.

Identifier: GO:0005244
Synonyms: voltage gated ion channel activity; voltage-dependent ion channel activity
Parent terms: is a monoatomic ion channel activity; is a voltage-gated channel activity
Child terms with annotated genes: NMDA glutamate receptor activity (7); voltage-gated monoatomic anion channel activity (18); voltage-gated monoatomic cation channel activity (144); voltage-gated monoatomic ion channel activity involved in regulation of presynaptic membrane potential (10); voltage-gated monoatomic ion channel activity involved in regulation of postsynaptic membrane potential (3)
Aspect: molecular function
Evidence codes: IBA biological aspect of ancestor; IDA direct assay; IEA electronic annotation; ISS sequence or structural similarity; TAS traceable author statement

Genes annotated directly (12):
- CALHM1 (calcium homeostasis modulator 1): enables, IDA PMID:22711817; IDA PMID:23300080; IEA
- VDAC3 (voltage dependent anion channel 3): enables, IDA (has input chloride; has input potassium(1+)) PMID:31935282
- VDAC2 (voltage dependent anion channel 2): enables, IDA (has input chloride; has input potassium(1+)) PMID:8420959
- VDAC1 (voltage dependent anion channel 1): enables, IDA (has input chloride; has input potassium(1+)) PMID:8420959
- KCNA3 (potassium voltage-gated channel subfamily A member 3): enables, TAS PMID:1373731
- TMEM37 (transmembrane protein 37): enables, IEA
- KCNQ3 (potassium voltage-gated channel subfamily Q member 3): enables, IEA
- ANO6 (anoctamin 6): enables, ISS; IBA; IEA
- CALHM3 (calcium homeostasis modulator 3): enables, ISS; IEA
- P2RX5 (purinergic receptor P2X 5): enables, IEA
- PKD2 (polycystin 2, transient receptor potential cation channel): enables, IDA PMID:11854751
- CACNA1H (calcium voltage-gated channel subunit alpha1 H): enables, IDA PMID:27149520

Shown not to apply (1):
- KCNK15 (potassium two pore domain channel subfamily K member 15): enables, IDA PMID:11749039

Further genes annotated to more specific terms (162):
ABCC8, ABCC9, ANO1, CACHD1, CACNA1A, CACNA1B, CACNA1C, CACNA1D, CACNA1E, CACNA1F, CACNA1G, CACNA1I, CACNA1S, CACNA2D1, CACNA2D2, CACNA2D3, CACNA2D4, CACNB1, CACNB2, CACNB3, CACNB4, CACNG1, CACNG2, CACNG3, CACNG4,
CACNG5, CACNG6, CACNG7, CACNG8, CATSPER1, CATSPER2, CATSPER3, CATSPER4, CLCN1, CLCN2, CLCN3, CLCN4, CLCN5, CLCN6, CLCNKA, CLCNKB, GPHRA, GPHRB, GRIN1, GRIN2A, GRIN2B, GRIN2C, GRIN2D, GRIN3A, GRIN3B,
GRM7, HCN1, HCN2, HCN3, HCN4, HVCN1, KCNA1, KCNA10, KCNA2, KCNA4, KCNA5, KCNA6, KCNA7, KCNAB1, KCNAB2, KCNAB3, KCNB1, KCNB2, KCNC1, KCNC2, KCNC3, KCNC4, KCND1, KCND2, KCND3,
KCNE1, KCNE2, KCNE3, KCNE4, KCNE5, KCNF1, KCNG1, KCNG2, KCNG3, KCNG4, KCNH1, KCNH2, KCNH3, KCNH4, KCNH5, KCNH6, KCNH7, KCNH8, KCNIP2, KCNJ1, KCNJ10, KCNJ11, KCNJ12, KCNJ13, KCNJ14,
KCNJ15, KCNJ16, KCNJ18, KCNJ2, KCNJ3, KCNJ4, KCNJ5, KCNJ6, KCNJ8, KCNJ9, KCNK1, KCNK10, KCNK12, KCNK13, KCNK16, KCNK17, KCNK18, KCNK2, KCNK3, KCNK4, KCNK5, KCNK6, KCNK7, KCNK9, KCNMA1,
KCNMB4, KCNN1, KCNN2, KCNN3, KCNQ1, KCNQ2, KCNQ4, KCNQ5, KCNS1, KCNS2, KCNS3, KCNT1, KCNT2, KCNV1, KCNV2, LRRC26, LRRC38, LRRC52, LRRC55, NCS1, OPRM1, RYR1, SCN10A, SCN1A, SCN2B,
SLC17A3, SNAP25, TMC1, TMC2, TMC4, TMEM109, TMEM43, TMEM87A, TPCN2, TRPA1, TRPV1, TSPOAP1
